Disease: developmental and epileptic encephalopathy 66
Species: Xenopus tropicalis
Database: Alliance of Genome Resources disease annotations
Description: A developmental and epileptic encephalopathy characterized by onset in the first days or weeks of life of seizures, global developmental delay with hypotonia, behavioral abnormalities, and dysmorphic features or ophthalmologic defects that has material basis in heterozygous mutation in the PACS2 gene on chromosome 14q32.
Identifier: DOID:0080446
Synonyms: DEE66; early infantile epileptic encephalopathy 66; EIEE66; PACS2-RELATED CONDITION
Parent terms: is a early infantile epileptic encephalopathy; is a autosomal dominant disease; is a developmental and epileptic encephalopathy
Evidence codes: IEA electronic annotation

Associated genes (1):
- pacs2 (phosphofurin acidic cluster sorting protein 2): implicated via orthology, IEA based on PACS2 (Hsa)
